Gene set: intestine(WBbt:0005772)
Species: Caenorhabditis elegans
Database: WormEnrichr library Anatomic Associations WormBase 2018
Set type: genes associated with an anatomical structure

Genes (1201):
eel-1, osr-1, cdf-1, ceh-88, ptrn-1, nhx-1, sup-5, fmo-2, bigr-1, nhr-41, ppk-3, pgp-1, nhr-46, hlh-11, ufl-1, sup-35, sup-34, paqr-1, rege-1, mfap-1, ppm-2, plst-1, cul-2, rbc-1, slcf-1,
rad-8, dut-1, lam-3, spsb-2, atg-16.2, crh-2, cdr-4, aco-1, let-721, rab-14, metl-13, daf-22, C25E10.8, tatn-1, ndk-1, ipla-7, daf-16, cdc-25.2, rab-8, rml-1, hsp-4, inf-1, tomm-7, acs-1, elp-1,
acs-22, hyl-2, tra-1, R12E2.11, vps-32.1, skr-3, tat-2, tomm-40, nhr-88, F26A3.5, acs-4, ing-3, F08G12.1, ndg-4, clec-85, irx-1, igcm-2, znf-207, hrg-1, skr-4, daf-36, nhr-13, mek-1, pdk-1, sma-10,
amx-2, ufc-1, T10B11.6, C08E3.13, vha-19, efl-2, lmp-1, hid-1, imp-1, tba-6, nlp-29, eif-1, lis-1, pdi-6, nhr-66, ins-6, arf-1, har-1, F36A2.7, unc-62, eef-1A.1, xrn-2, inx-15, icd-1, myrf-1,
attf-6, acdh-2, arl-1, gst-7, kqt-2, dop-4, daf-25, lsy-22, nlp-27, mls-2, pgrn-1, toh-1, lgg-2, pigv-1, rab-6.1, arl-8, daf-5, dnj-27, nas-3, sup-24, dyn-1, rtfo-1, angl-1, nhr-42, gpdh-2,
ftn-2, cdc-42, clp-2, fat-5, math-42, cpz-1, nck-1, ard-1, num-1, rict-1, asp-18, acr-14, lmd-3, nhr-179, bicd-1, K12H4.7, F09C8.1, arf-5, lpin-1, ins-2, sqv-4, ZK792.1, rpn-13, haf-9, asah-1,
dpy-31, ppfr-1, nlp-21, atf-7, cki-2, cyp-35A5, nhr-68, daf-28, nas-27, cyp-35A2, nhr-79, mig-10, acs-5, sma-1, sphk-1, inx-21, dig-1, mtm-9, sti-1, mir-53, lyst-1, mrpl-28, cyld-1, ccch-2, cyp-14A2,
eat-4, M176.4, kgb-1, ctsa-1.2, dct-13, mir-52, rsd-2, gpd-2, lbp-5, chc-1, gbas-1, lim-4, sid-3, sec-6, aman-2, pen-2, dao-5, mafr-1, fat-1, vit-2, pink-1, nlp-13, EEED8.2, pmk-3, pxn-1,
zfp-1, smf-3, ins-3, C01G6.4, aap-1, nhr-111, F53H2.3, sptf-3, cnp-3, mbug-1, icl-1, skr-2, hgo-1, dct-1, C29F7.3, fmo-5, plr-1, pdhk-2, shl-1, spl-1, sem-5, mak-1, tbx-35, chup-1, nhr-133,
fkh-7, ceh-22, ptl-1, nas-33, epi-1, eak-7, vha-12, xrep-4, hsp-16.48, vig-1, jamp-1, exc-4, sulp-1, lin-66, hlh-29, cbs-1, mtm-1, folt-1, pan-1, gana-1, unc-130, asps-1, hsp-16.2, sri-27, dyrb-1,
klp-4, mig-6, dlc-2, djr-1.1, mml-1, fshr-1, cdkr-3, ceh-44, pkc-2, nas-19, misc-1, lin-13, nas-28, swsn-9, lron-7, sel-10, aex-4, nlp-16, add-1, lin-65, xbp-1, clec-50, nduf-7, shw-3, nhr-71,
acs-11, nhr-90, itr-1, abhd-5.2, nhr-119, nhr-44, R04B5.5, gcs-1, ugt-29, K12H6.12, smn-1, cah-4, ugt-50, ubh-4, fil-1, cwn-1, znf-782, sec-10, ztf-28, lon-1, Y105E8A.14, epg-8, lgg-1, unc-73, F13B12.1,
sma-5, mfb-1, rig-4, gfi-3, nhr-123, akt-1, app-1, tba-1, unc-11, alg-1, nrfl-1, asna-1, pgp-11, atg-4.1, ufm-1, klo-2, aqp-1, asd-1, cyp-33E1, nhr-181, mlp-1, mig-17, K07F5.16, top-1, aha-1,
ZK1320.3, svh-2, phb-2, sptf-2, pek-1, dhs-23, alg-2, ugt-16, aqp-3, F42A8.1, nhr-154, drp-1, cid-1, lars-2, utx-1, crtc-1, age-1, abf-1, ifo-1, nfya-2, acdh-1, nid-1, fat-6, adh-1, kqt-3,
mtl-2, klf-3, oma-2, kri-1, seu-1, abts-4, cua-1, nhr-35, ceh-6, riok-3, ilys-5, mir-58.1, hsp-1, lap-1, clec-52, gst-5, dop-1, elt-2, vps-53, vrk-1, pdi-3, cccp-1, plx-1, galt-1, pha-4,
atf-6, ins-35, pad-2, dlc-1, ncx-6, ehbp-1, dbt-1, ssup-72, wdr-46, gstk-2, ceh-37, tfg-1, nhr-226, cpr-4, K08D12.3, kin-1, haf-7, F56A8.3, sup-7, C33A11.2, lin-41, vha-6, cysl-1, rop-1, nra-4,
mig-1, smf-1, ZK973.11, ins-7, rab-6.2, mlk-1, hizr-1, clpp-1, nlp-18, inx-2, slc-46A, mdt-28, daf-4, ZK632.4, ifb-2, C35E7.4, sulp-2, inx-16, col-89, orai-1, nlp-3, cytb-5.2, ggtb-1, ngat-1, somi-1,
gob-1, mir-57, klf-1, nhr-180, C09D4.1, sgk-1, pmr-1, smd-1, pqn-21, fln-2, F45D11.14, nlp-9, bcmo-1, bcat-1, npr-4, nurf-1, ife-2, ZK858.6, cyn-16, lin-52, hasp-1, spas-1, cpi-2, glo-1, nlp-8,
cyn-4, mrp-4, B0336.7, hsp-90, rhy-1, daf-2, smi-1, F22E5.9, exc-9, ubq-2, mstr-1, aex-6, spsb-1, mir-83, lin-22, pud-1.2, sut-2, nhx-5, vab-3, fil-2, pud-2.1, spp-5, nhr-23, chpf-1, moe-3,
nas-21, dss-1, cnnm-1, lon-2, sacy-1, nlp-20, uev-1, vps-33.1, ant-1.1, gsto-2, mes-2, H10E21.1, cam-1, cdr-1, unc-16, cnb-1, tth-1, mce-1, daf-18, nhr-64, pept-1, dlg-1, dpy-11, aakb-1, ncx-7,
lys-7, pgp-13, inx-13, rpl-5, cah-3, lin-12, T06G6.5, ceh-20, tag-180, ell-1, cts-1, let-607, hmbx-1, ceh-83, dif-1, prx-11, frm-1, stdh-1, pqbp-1.1, Y55D5A.1, gly-19, paf-2, mir-231, calu-1, mxl-2,
sta-2, egrh-1, flcn-1, ccch-3, C46H11.6, ins-1, maa-1, cebp-2, mau-8, nlp-15, argk-1, nhr-131, acdh-10, sma-9, cytb-5.1, tsp-21, fat-3, nhr-65, ant-1.3, cdd-2, ilys-1, zip-5, ZK829.7, unc-64, inx-3,
mxl-3, sli-1, ets-4, ipla-1, kcc-1, rsd-3, elt-3, unc-94, trak-1, ins-33, cogc-3, mab-31, nhr-22, dhhc-10, clec-38, abtm-1, cul-4, oxy-5, jun-1, cnnm-3, nas-2, wdr-23, sulp-6, clec-53, mrp-5,
trxr-1, glna-1, madf-11, hsf-1, pod-2, dab-1, catp-5, sqst-1, epn-1, nkb-1, ags-3, png-1, unc-108, math-35, lpd-3, ceh-90, usp-46, egl-44, hsp-6, ncr-1, ntr-1, pash-1, egl-15, elo-6, hel-1,
haf-4, sca-1, cgt-3, vps-52, prx-5, magi-1, zip-2, inx-5, dnpp-1, dhs-21, hip-1, ceh-49, lipl-5, fah-1, hmgr-1, daf-41, lep-2, acox-1.4, maoc-1, nemp-1, rme-6, eea-1, dve-1, nhr-62, hrg-4,
gsa-1, let-526, exl-1, nas-4, dnj-17, snpc-4, ttm-1, ceh-38, spp-3, nhr-4, wee-1.3, pqn-25, clh-6, lin-11, gnrr-1, smim-14, glo-3, Y56A3A.7, mel-11, unc-14, clec-67, swah-1, pps-1, haf-6, cav-2,
mca-3, elt-4, tap-1, trx-1, tat-1, sod-3, drr-2, nhr-80, mboa-6, pqbp-1.2, gakh-1, cpl-1, let-765, tps-1, nhr-84, gsr-1, pgp-9, dod-17, best-24, cki-1, wwp-1, clp-1, pitr-1, ifd-1, tdp-1,
lec-8, epg-4, snt-2, ilys-2, cyn-6, dhhc-4, rpn-7, chn-1, rbm-26, nhx-9, W09C5.1, F08B12.4, skr-1, lipl-4, odd-1, epg-9, mrg-1, dyf-11, fox-1, ilys-3, sdpn-1, nas-7, F27D4.4, mom-2, hmg-4,
sid-5, nhr-207, dpy-22, uba-1, abf-3, D2007.1, gst-14, pyk-2, K08D8.5, nas-23, C35E7.11, magu-1, sepa-1, pfd-1, fat-4, stim-1, lin-14, figo-1, cul-5, rips-1, nhr-43, pign-1, F53E10.6, nlp-24, nhr-153,
reps-1, rpl-11.2, nhr-152, K05B2.2, frh-1, yap-1, ncx-8, ceh-19, C27F2.7, daf-31, let-767, nhr-176, lin-36, cas-1, tbb-1, npr-22, rpa-2, snx-1, kin-2, rab-39, ceh-91, emc-2, pbo-1, fmo-1, lec-10,
cgt-1, ztf-22, end-3, pgp-10, pgp-3, shn-1, unc-60, lam-1, zfp-2, dre-1, cima-1, skn-1, vha-20, mnk-1, rev-1, gem-4, snr-5, clec-63, asp-6, nssp-84, rab-10, vps-33.2, unc-68, ztf-8, epg-3,
K01A2.3, nmad-1, nas-37, mex-5, daf-12, nrf-5, ckb-2, vps-45, grl-19, dmd-7, nas-6, kcc-2, nlp-2, hpd-1, ent-2, asp-1, vha-1, kdin-1, gsto-1, fat-7, aqp-4, cyp-13A7, cah-2, nob-1, sacm-1L,
cyp-33C2, umps-1, egl-43, gfi-1, pgp-5, ntr-2, daf-15, bre-1, gst-42, daf-19, kin-18, elt-7, nhr-57, pmk-1, F26C11.3, mir-233, hex-3, ipgm-1, ceh-79, ccm-3, nlp-6, dcr-1, bus-4, fust-1, lnkn-1,
mvb-12, lec-6, ser-6, spe-21, lmp-2, ins-39, ZK550.6, emb-8, set-2, far-3, kpc-1, nipi-3, sma-6, nhr-114, rig-5, tlp-1, nhr-56, ncam-1, tsp-12, vha-17, akt-2, rpn-10, sup-28, wts-1, phf-5,
bec-1, arf-6, nanp-1, glc-1, pbo-4, mir-71, pqm-1, slr-2, C03D6.1, Y47H10A.5, W07G4.5, wdr-5.1, nog-1, sumv-1, ser-3, ech-3, tpp-2, sma-3, clh-3, lys-1, tat-4, irg-4, spp-7, F13A2.4, pha-2,
nhr-213, atg-16.1, kat-1, cul-1, pxf-1, tax-6, his-24, pals-2, ZK632.12, unc-83, vps-35, elc-1, dsc-4, nrf-6, dylt-1, hsp-3, nas-39, vha-8, F49C12.11, col-130, acs-19, nhr-8, vps-18, flp-21, dod-22,
did-2, snrp-200, gon-1, gos-28, cwn-2, acp-2, sea-1, prdx-2, gpb-1, eat-17, ubl-5, stl-1, mboa-7, pyp-1, klo-1, gcy-28, ceh-9, gyg-1, phb-1, clec-60, din-1, mett-10, hmt-1, nuo-6, pyr-1,
sbp-1, ccch-1, hmit-1.1, odc-1, ftt-2, Y97E10AR.2, nlp-36, F23H11.4, act-5, hut-1, emb-9, plc-3, inx-17, hmit-1.3, sup-33, sft-4, frk-1, dnc-2, rer-1, gly-12, cyp-35A3, adbp-1, numr-2, sup-21, eat-6,
sup-29, aak-2, Y116A8C.33, gst-4, tra-3, unc-7, nsy-7, rme-1, plc-1, fasn-1, ndub-5, pud-1.1, golg-2, gcy-18, trx-3, swt-3, nhr-108, gcy-1, nlp-1, R05G6.10, let-23, nhr-208, acs-2, epg-5, cdk-4,
aipl-1, nca-2, nhx-6, sqv-2, dmd-5, msra-1, ent-1, spp-1, ppk-1, ilys-4, gstk-1, sig-7, crh-1, apa-2, fkh-2, gtl-1, glo-2, kel-8, gst-38, clec-66, cyp-35B1, cnp-2, mak-2, nep-17, ifp-1,
bbln-1, let-7, elo-2, nhr-117, rig-3, rplp-2.2, nhr-17, C17E4.2, zipt-7.1, wrk-1, ola-1, mai-2, aat-6, cgt-2, hpk-1, casy-1, acdh-11, mir-236, nhr-206, glo-4, jmjd-1.2, eps-8, ced-10, lys-8, cox-6C,
ins-5, daf-14, pgp-2, F23H11.5, numr-1, kin-10, asp-3, daf-3, cey-3, mdf-1, nlp-57, ltah-1.2, grl-25, pgp-6, F42A10.6, ant-1.2, vit-3, tmem-135, rfl-1, nssp-62, crt-1, ztf-1, flr-4, exoc-7, dmd-6,
F09G2.2, aip-1, let-502, nnt-1, T21H3.1, snap-29, fcho-1, R07E5.7, T16G1.6, lgl-1, hsp-16.41, trxr-2, peb-1, cyn-5, ddl-1, W08E12.7, nhx-2, kin-29, dkf-2, ogt-1, hsp-60, R53.5, agef-1, gly-3, anmt-1,
gpdh-1, cgr-1, vms-1, die-1, elo-5, mtl-1, odd-2, srab-25, lst-1, mcm-2, prmt-1, fkh-9, rfip-1, tre-4, cnc-6, lips-6, sulp-7, nhr-69, clec-65, itx-1, nhr-28, unc-50, egl-4, pfn-2, cdd-1,
hgrs-1, nud-1, ooc-5, vit-5, mocs-1, F10A3.4, tab-1, ten-1, gpa-12, acs-3, cacn-1, ges-1, sid-2, gdh-1, mdh-2, dhs-28, cle-1, cul-6, pmk-2, pst-2, ttx-7, tbc-2, asp-5, pab-1, sel-2,
skat-1, F37H8.5, ins-18, haf-3, inx-19, mir-80, W09G3.7, sta-1, C05G5.1, wrt-10, crp-1, gly-13, klf-2, acox-1.1, egli-1, F55G11.2, nhr-76, daf-8, shc-1, nhr-156, cah-5, lin-48, F57C9.4, rbpl-1, F54F2.9,
sbsp-1, vpr-1, sysm-1, inx-9, ttll-12, cdf-2, aakg-5, ftn-1, lev-11, pacs-1, ceh-5, F53A10.2, ZK792.4, tba-2, chat-1, nhr-137, cyp-35C1, cnc-4, gsp-2, pud-2.2, ZK652.8, cwc-15, hsp-12.6, spc-1, rund-1,
gon-2, glb-10, nhr-231, nas-30, vang-1, gon-14, pop-1, eaf-1, hsp-16.1, srh-2, hlh-30, mcm-4, nfi-1, cbpl-1, rnt-1, inx-11, clp-7, sulp-8, F55G11.7, drag-1, srp-6, nhr-25, grd-16, smk-1, rap-1,
ilys-6
